cellular response to high density lipoprotein particle stimulus
Mus musculus, Gene Ontology annotations

Any process that results in a change in state or activity of a cell (in terms of movement, secretion, enzyme production, gene expression, etc.) as a result of a high density lipoprotein particle stimulus.

Identifier: GO:0071403
Synonyms: cellular response to high-density lipoprotein particle stimulus
Parent terms: is a cellular response to lipoprotein particle stimulus
Child terms with annotated genes: high density lipoprotein particle mediated signaling (1)
Aspect: biological process
Evidence codes: IDA direct assay; IEA electronic annotation; IMP mutant phenotype; ISO sequence orthology

Genes annotated directly (4):
- Abcg1 (ATP binding cassette subfamily G member 1): involved in, IDA PMID:15210959; IEA
- Abcg4 (ATP binding cassette subfamily G member 4): involved in, IDA PMID:15210959; IEA
- Adam17 (a disintegrin and metallopeptidase domain 17): involved in, IEA; ISO
- Ccl2 (C-C motif chemokine ligand 2): involved in, IEA

Shown not to apply (1):
- Abca1 (ATP-binding cassette, sub-family A member 1): involved in, IMP PMID:15210959

Further genes annotated to more specific terms (1):
Scarb1
